Compound: Gö 7874
Species: Homo sapiens
Database: DGIdb

Targets (4):
- CHRM1 (cholinergic receptor muscarinic 1): modulator; GuideToPharmacology
- CHRM2 (cholinergic receptor muscarinic 2): modulator; GuideToPharmacology
- CHRM3 (cholinergic receptor muscarinic 3): modulator; GuideToPharmacology
- CHRM4 (cholinergic receptor muscarinic 4): modulator; GuideToPharmacology
